Lumpy Skin Disease
Homo sapiens, DisGeNET, all sources

UMLS: C0024106
Class: Disease or Syndrome

Score below 0.1, mostly text-mined (12):
DNASE1L3, FZD4, LPAR3, LGR6, MRGPRX3, MRGPRX4, GPR151, OXER1, GPRC6A, MRGPRX1, VN1R17P, GPR166P
